microRNA set: pancreatic A cell differentiation (GO:0003310)
Species: Mus musculus
Database: miEAA, GO Annotations indirect mature

microRNAs (19):
- mmu-miR-124-3p
- mmu-miR-1264-3p
- mmu-miR-146a-5p
- mmu-miR-15a-5p
- mmu-miR-17-5p
- mmu-miR-181a-5p
- mmu-miR-1a-3p
- mmu-miR-23b-3p
- mmu-miR-24-3p
- mmu-miR-291a-3p
- mmu-miR-294-5p
- mmu-miR-295-5p
- mmu-miR-340-5p
- mmu-miR-375-3p
- mmu-miR-495-3p
- mmu-miR-541-5p
- mmu-miR-7a-5p
- mmu-miR-7b-5p
- mmu-miR-9-5p
